Organism: Dictyostelium discoideum
Source: Gene Ontology annotations
Aspect: molecular function
Evidence codes: IBA biological aspect of ancestor

Genes annotated directly: enables, IBA (5):
DDB_G0285539, DDB_G0281219, DDB_G0286883, DDB_G0272048, DDB_G0290689

GO term: NADH pyrophosphatase activity
Catalysis of the reaction: NADH + H2O = AMP + NMNH + 2 H+.
Identifier: GO:0035529
Synonyms: NADH diphosphatase activity; NADH pyrophosphohydrolase activity
Parent terms: is a dinucleotide phosphatase activity
